Organism: Homo sapiens
Source: miEAA, NPInter mature

microRNAs (10):
- hsa-miR-29a-3p
- hsa-miR-802
- hsa-miR-4272
- hsa-miR-195-3p
- hsa-miR-205-3p
- hsa-miR-16-2-3p
- hsa-miR-1252-5p
- hsa-miR-338-3p
- hsa-miR-1229-3p
- hsa-miR-138-1-3p

microRNA set: KBTBD3
